cone photoreceptor outer segment
Homo sapiens, Gene Ontology annotations

The outer segment of a vertebrate cone photoreceptor that contains membrane discs that are contiguous with the ciliary membrane and containing opsin photoreceptor proteins.

Identifier: GO:0120199
Parent terms: is a photoreceptor outer segment
Aspect: cellular component
Evidence codes: IBA biological aspect of ancestor; IDA direct assay; IEA electronic annotation; ISS sequence or structural similarity

Genes annotated directly (6):
- RGS9 (regulator of G protein signaling 9): located in, ISS; IEA
- RD3 (RD3 regulator of GUCY2D): located in, IEA
- GNB5 (G protein subunit beta 5): located in, ISS; IEA
- GUCA1A (guanylate cyclase activator 1A): is active in, IBA | located in, IDA PMID:9620085; IEA
- GUCA1B (guanylate cyclase activator 1B): is active in, IBA | located in, IDA PMID:9620085
- SLC24A4 (solute carrier family 24 member 4): located in, ISS; IEA
